Organism: Homo sapiens
Source: Enrichr library GO Biological Process 2026
Set type: genes annotated to a Gene Ontology biological process
Resource: http://www.geneontology.org/

Genes (39):
- ARPP19 (cAMP regulated phosphoprotein 19)
- KAT2A (lysine acetyltransferase 2A)
- SIRT7 (sirtuin 7)
- DGKQ (diacylglycerol kinase theta)
- USP7 (ubiquitin specific peptidase 7)
- SIRT6 (sirtuin 6)
- C1QTNF3 (C1q and TNF related 3)
- FOXO1 (forkhead box O1)
- DDB1 (damage specific DNA binding protein 1)
- PRKAG1 (protein kinase AMP-activated non-catalytic subunit gamma 1)
- MST1 (macrophage stimulating 1)
- OGT (O-linked N-acetylglucosamine (GlcNAc) transferase)
- SIRT1 (sirtuin 1)
- PRKAG2 (protein kinase AMP-activated non-catalytic subunit gamma 2)
- SDHAF3 (succinate dehydrogenase complex assembly factor 3)
- CLK2 (CDC like kinase 2)
- ZNF692 (zinc finger protein 692)
- C1QTNF12 (C1q and TNF related 12)
- FBP1 (fructose-bisphosphatase 1)
- INS (insulin)
- MTCL2 (microtubule crosslinking factor 2)
- NNMT (nicotinamide N-methyltransferase)
- CRY1 (cryptochrome circadian regulator 1)
- ERFE (erythroferrone)
- GCK (glucokinase)
- PDK2 (pyruvate dehydrogenase kinase 2)
- SIK1 (salt inducible kinase 1)
- ADIPOQ (adiponectin, C1Q and collagen domain containing)
- EP300 (EP300 lysine acetyltransferase)
- PGP (phosphoglycolate phosphatase)
- CTDSPL2 (CTD small phosphatase like 2)
- SELENOS (selenoprotein S)
- PRKAG3 (protein kinase AMP-activated non-catalytic subunit gamma 3)
- PPARGC1A (PPARG coactivator 1 alpha)
- NR0B1 (nuclear receptor subfamily 0 group B member 1)
- GNMT (glycine N-methyltransferase)
- TCF7L2 (transcription factor 7 like 2)
- GCG (glucagon)
- PTPN2 (protein tyrosine phosphatase non-receptor type 2)

Gene list: Regulation of Gluconeogenesis (GO:0006111)
